# ZNF569 (zinc finger protein 569)

Organism: Homo sapiens
Source: ChEA3, ARCHS4 co-expression library
Content: the 300 genes whose expression follows the factor's most closely across public RNA-seq samples

Co-expressed genes (300):
NUDT21, MLLT11, SRP9, RO60, STMN1, PFN2, ZNF644, MORF4L1, NUCB1, VBP1, SSBP2, TUBA1A, HDAC2, MINK1, ZNF260, CXADR, SRSF3, NREP, RAB1B, ANXA11, MGAT4B, BTF3L4, ZNF708, INPPL1, SDF4,
FNBP1L, NUDT11, CHMP4B, GSTA4, ZBTB7B, GRINA, YWHAQ, LAMP1, GNB2, AKT1, OGFR, WNK3, SZRD1, LRP10, MRPL42, UPF1, UBE2V2, SOX11, MOGS, VTA1, G2E3, KIFBP, HSDL1, ZFP82, RAB5C,
CBX5, P4HB, RXRA, CALM2, CORO1B, DNM2, CAPNS1, PTBP2, TRIM36, VMA21, INF2, MARCHF6, CENPB, ATAT1, PRKACA, PLXNB2, ACADVL, HSPA13, ZNF519, ZNF566, GNAI2, DNAJC5, PRKCSH, MARK2, MOB4,
COPS8, PGAP1, CCDC112, SBNO2, DDX5, PPP1R9B, ATXN7L3, WSB1, MYH9, CRMP1, SNX4, TLN1, TNFRSF1A, EHBP1L1, ERGIC1, APH1A, MORF4L2, LASP1, NFE2L1, PHF6, CNOT7, NAE1, CEP170, FLII, TRIM25,
CAPN1, MTF2, STAT6, TMSB15A, CHPF2, ZC2HC1A, GDAP1, NUF2, TMEM259, ATP1A1, PDS5B, PGAP6, MVP, ZNF292, PCNX3, SOX4, CCDC90B, ARAP1, PLEKHM2, SLC16A14, CD151, MAP3K11, N4BP2, ISY1-RAB43, ST8SIA2,
TFE3, RCN2, NIBAN2, SMC3, ZNF695, JPT1, CTDSP1, ARHGDIA, ZNF738, TLE5, TIGD1, NACC1, GNG2, INTS1, FAM120A, ANKRD46, EIF4E, RRBP1, ZBED11, NUSAP1, ENAH, WDR1, RANBP17, UBE2E3, ELF4,
ZNF529, TPD52L2, ORC3, CTDNEP1, BAG6, FXYD6, FOSL2, MPHOSPH9, CIC, ESRRA, KLHL7, REEP1, PIEZO1, TRAF7, MYO1C, U2AF2, SGO1, RPS6KA4, SUPT6H, TMED9, MAPKAPK2, ZNF43, ALG10B, MGAT1, ABHD17A,
DVL1, NUDT10, CDC42BPB, CLUH, ZNF286A, ERF, SNRNP70, RAB35, PCDH11Y, FBXO21, EFHD2, PNPLA6, PACSIN2, IFT81, PLCB3, ZNF626, ZYX, PPP6R1, MAP2K2, TTC3, FANCL, ZNF84, ARF3, HDGF, ZNF737,
MYO9B, GANAB, SLC16A3, CLCN7, RTN1, CYBA, FBRS, ZNF711, FURIN, S100A11, CEP97, ZNF883, ZFAND6, HACD3, AASDHPPT, SLC4A2, SH3BP5L, PBX2, SEPTIN9, CEBPB, SKA2, FGF13, GRN, ZNF426, SKP1,
BCL9L, ZMIZ2, DZIP3, PXN, PCDHB2, GIPC1, NOP9, KATNBL1, CANT1, SGCE, MAFK, ETNK1, NELFB, DPYSL5, ZNF865, NOMO2, HMGB1, MEIOC, WDTC1, BTBD2, ZC3H7B, LRRC49, ADAM15, GET1, MRFAP1L1,
RUFY3, RER1, ZNF254, SLC38A10, ADD2, ARHGEF11, LRRC40, TRIM59, MMS22L, DNAJA1, SCAMP1, CNOT12, ZNF92, SH3GL1, ZNF770, HLTF, PPIP5K2, CDC7, KIF1C, TAOK2, CCP110, ABI2, GNB1, WASF1, KPNA2,
SH3GLB2, UBE2N, PPP1R12C, SUMO2, TUBB2B, GRK2, ITPR3, SMARCD2, NCOR2, TAGLN2, ACTR6, FKBP3, VASP, PTPA, SSH3, SUGT1, USP33, ACTN1, CUL5, SBF1, TKT, PJA1, TRMT11, SART1, ZNF141
